GO term: GDP-mannose metabolic process
Species: Xenopus tropicalis
Database: Gene Ontology annotations
Description: The chemical reactions and pathways involving GDP-mannose, a substance composed of mannose in glycosidic linkage with guanosine diphosphate.
Identifier: GO:0019673
Synonyms: GDP-mannose metabolism
Parent terms: is a nucleotide-sugar metabolic process
Child terms with annotated genes: GDP-mannose biosynthetic process (4); 'de novo' GDP-L-fucose biosynthetic process (2)
Aspect: biological process
Evidence codes: IEA electronic annotation

Genes annotated directly (1):
- gmds (GDP-mannose 4,6-dehydratase): acts upstream of or within, IEA

Further genes annotated to more specific terms (5):
gmppb, gfus, pmm2, mpi, pmm1
